Organism: Drosophila melanogaster
Source: FlyEnrichr library GO Biological Process 2018
Set type: genes annotated to a Gene Ontology biological process

Genes (21):
Cad74A, Cad86C, Cad87A, Cad88C, Cad89D, Cad96Ca, Cad96Cb, Cad99C, CadN, CadN2, Cals, ds, ft, kug, lectin-37Da, lectin-37Db, Lectin-galC1, mys, scb, shg, stan

Gene list: calcium-dependent cell-cell adhesion via plasma membrane cell adhesion molecules (GO:0016339)
